Organism: Homo sapiens
Source: Harmonizome dataset PFOCR Pathway Figure Associations 2024
Set type: pathway
Association: protein-pathway associations extracted from figures in published literature
Measurement: association by literature curation

Genes (23):
- APC (APC regulator of Wnt signaling pathway)
- BUB3 (BUB3 mitotic checkpoint protein)
- CD14 (CD14 molecule)
- CD7 (CD7 molecule)
- CDC20 (cell division cycle 20)
- CDC25A (cell division cycle 25A)
- CDC45 (cell division cycle 45)
- CDC6 (cell division cycle 6)
- CDK2 (cyclin dependent kinase 2)
- CDK7 (cyclin dependent kinase 7)
- MDM2 (MDM2 proto-oncogene)
- ORC2 (origin recognition complex subunit 2)
- ORC3 (origin recognition complex subunit 3)
- ORC4 (origin recognition complex subunit 4)
- ORC6 (origin recognition complex subunit 6)
- PCNA (proliferating cell nuclear antigen)
- SKP2 (S-phase kinase associated protein 2)
- SMAD2 (SMAD family member 2)
- SMAD3 (SMAD family member 3)
- SMAD4 (SMAD family member 4)
- SMC3 (structural maintenance of chromosomes 3)
- STAG1 (STAG1 cohesin complex component)
- STAG2 (STAG2 cohesin complex component)

Gene list: PMC10816189__F5
Cell cycle metabolic pathway, with Zhuansihao serving as the control and 071113 as the experimental group (Pathway Figure Optical Character Recognition, )
Study: PMC10816189
Link: https://pfocr.wikipathways.org/figures/PMC10816189__F5.html
